Organism: Rattus norvegicus
Source: Gene Ontology annotations
Aspect: biological process
Evidence codes: IDA direct assay; IEA electronic annotation; IEP expression pattern; IMP mutant phenotype; ISO sequence orthology; ISS sequence or structural similarity

Genes annotated directly (16):
- Aqp9 (aquaporin 9): involved in, IMP PMID:31746418
- Atat1 (alpha tubulin acetyltransferase 1): involved in, ISO
- Cntnap2 (contactin associated protein 2): involved in, ISO
- Comt (catechol-O-methyltransferase): involved in, IMP PMID:17084978
- Crh (corticotropin releasing hormone): involved in, IEP PMID:21463663
- Ednrb (endothelin receptor type B): involved in, IMP PMID:12847519
- Gch1 (GTP cyclohydrolase 1): involved in, IDA PMID:17057711
- Gja4 (gap junction protein, alpha 4): involved in, IEP PMID:11978404
- Mir154 (microRNA 154): involved in, IEP PMID:31746418
- Prkcg (protein kinase C, gamma): involved in, ISS; IEA; ISO
- Reln (reelin): acts upstream of or within, ISO | involved in, ISS
- Ret (ret proto-oncogene): involved in, IEA; ISO
- Scn11a (sodium voltage-gated channel alpha subunit 11): involved in, ISO
- Tmem45b (transmembrane protein 45b): involved in, ISS; ISO
- Tspo (translocator protein): involved in, IEP PMID:19555675
- Ucn (urocortin): involved in, IEP PMID:21463663

Genes annotated directly: acts upstream of or within, ISO (15):
- Kcnip3 (potassium voltage-gated channel interacting protein 3)
- Cacna1e (calcium voltage-gated channel subunit alpha1 E)
- Tacr1 (tachykinin receptor 1)
- Slco1b2 (solute carrier organic anion transporter family member 1B2)
- Cacna1b (calcium voltage-gated channel subunit alpha1 B)
- Slc6a2 (solute carrier family 6 member 2)
- Nmur2 (neuromedin U receptor 2)
- Dbh (dopamine beta-hydroxylase)
- Tac1 (tachykinin, precursor 1)
- Gpr39 (G protein-coupled receptor 39)
- Trpa1 (transient receptor potential cation channel, subfamily A, member 1)
- Trpv1 (transient receptor potential cation channel, subfamily V, member 1)
- Col6a1 (collagen type VI alpha 1 chain)
- Cacna1a (calcium voltage-gated channel subunit alpha1 A)
- Calca (calcitonin-related polypeptide alpha)

Further genes annotated to more specific terms (25):
- Adam11 (ADAM metallopeptidase domain 11)
- Akt1 (AKT serine/threonine kinase 1)
- Capn2 (calpain 2)
- Crhr1 (corticotropin releasing hormone receptor 1)
- Git2 (GIT ArfGAP 2)
- Gria1 (glutamate ionotropic receptor AMPA type subunit 1)
- Grik1 (glutamate ionotropic receptor kainate type subunit 1)
- Grin2b (glutamate ionotropic receptor NMDA type subunit 2B)
- Htr7 (5-hydroxytryptamine receptor 7)
- Lpar5 (lysophosphatidic acid receptor 5)
- Mtor (mechanistic target of rapamycin kinase)
- Ntrk1 (neurotrophic receptor tyrosine kinase 1)
- Osm (oncostatin M)
- P2rx2 (purinergic receptor P2X 2)
- P2rx3 (purinergic receptor P2X 3)
- P2rx4 (purinergic receptor P2X 4)
- Pirt (phosphoinositide-interacting regulator of transient receptor potential channels)
- Runx1 (RUNX family transcription factor 1)
- Scn10a (sodium voltage-gated channel alpha subunit 10)
- Scn3a (sodium voltage-gated channel alpha subunit 3)
- Scn9a (sodium voltage-gated channel alpha subunit 9)
- Slc45a4 (solute carrier family 45, member 4)
- Thbs1 (thrombospondin 1)
- Thbs4 (thrombospondin 4)
- Vwa1 (von Willebrand factor A domain containing 1)

GO term: response to pain
Any process that results in a change in state or activity of a cell or an organism (in terms of movement, secretion, enzyme production, gene expression, etc.) as a result of a pain stimulus. Pain stimuli cause activation of nociceptors, peripheral receptors for pain, include receptors which are sensitive to painful mechanical stimuli, extreme heat or cold, and chemical stimuli.
Identifier: GO:0048265
Synonyms: physiological response to pain
Parent terms: is a multicellular organismal response to stress
Child terms with annotated genes: behavioral response to pain (33)
